# outer membrane

Organism: Candida parapsilosis CDC317
Source: Gene Ontology annotations
Aspect: cellular component
Evidence codes: IEA electronic annotation

The external membrane of Gram-negative bacteria or certain organelles such as mitochondria and chloroplasts; freely permeable to most ions and metabolites.

Genes annotated directly (2):
- SAM50 (SAM complex subunit): located in, IEA
- SAM51 (Sam51p): located in, IEA

Further genes annotated to more specific terms (3):
CPAR2_109260, CPAR2_407590, TOM40

Identifier: GO:0019867
Parent terms: is a membrane
Child terms with annotated genes: organelle outer membrane (3)
